Organism: Canis lupus familiaris
Source: Gene Ontology annotations
Aspect: biological process
Evidence codes: IEA electronic annotation

Genes annotated directly (1):
- POU4F2 (POU class 4 homeobox 2): involved in, IEA

GO term: negative regulation of amacrine cell differentiation
Any process that stops, prevents or reduces the frequency, rate or extent of amacrine cell differentiation.
Identifier: GO:1902870
Synonyms: down regulation of amacrine cell differentiation; down regulation of amacrine neuron differentiation; down-regulation of amacrine cell differentiation; down-regulation of amacrine neuron differentiation; downregulation of amacrine cell differentiation; downregulation of amacrine neuron differentiation
Parent terms: is a negative regulation of neuron differentiation; is a regulation of amacrine cell differentiation
Regulates: negatively regulates amacrine cell differentiation
